lipopolysaccharide transport
Mus musculus, Gene Ontology annotations

The directed movement of lipopolysaccharides into, out of or within a cell, or between cells, by means of some agent such as a transporter or pore. A lipopolysaccharide is any of a group of related, structurally complex components of the outer membrane of Gram-negative bacteria. Lipopolysaccharides consist three covalently linked regions, lipid A, core oligosaccharide, and an O side chain. Lipid A is responsible for the toxicity of the lipopolysaccharide.

Identifier: GO:0015920
Synonyms: LPS transport
Parent terms: is a lipid transport; is a carbohydrate derivative transport
Aspect: biological process
Evidence codes: IEA electronic annotation; ISO sequence orthology

Genes annotated directly (2):
- Lbp (lipopolysaccharide binding protein): involved in, IEA; ISO
- Scarb1 (scavenger receptor class B, member 1): involved in, IEA; ISO
